Organism: Mus musculus
Source: MSigDB 2026.2.Mm, GO molecular function

Members (445):
Abcc8, Abcc9, Ano9, Anxa5, Aqp1, Asic1, Asic2, Asic3, Asic4, Asic5, Atp12a, Atp13a4, Atp1a1, Atp1a2, Atp1a3, Atp1a4, Atp1b1, Atp1b2, Atp1b3, Atp2a1, Atp2a2, Atp2a3, Atp2b1, Atp2b2, Atp2b3,
Atp2b4, Atp2c1, Atp2c2, Atp4a, Atp4b, Atp7a, Atp7b, Bnip1, Cachd1, Cacna1a, Cacna1b, Cacna1c, Cacna1d, Cacna1e, Cacna1f, Cacna1g, Cacna1h, Cacna1i, Cacna1s, Cacna2d1, Cacna2d2, Cacna2d3, Cacna2d4, Cacnb1, Cacnb2,
Cacnb3, Cacnb4, Cacng1, Cacng2, Cacng3, Cacng4, Cacng5, Cacng7, Cacng8, Calhm1, Catsper1, Catsper2, Catsper3, Catsper4, Ccdc51, Chp1, Chp2, Cnga2, Cnnm2, Cnnm4, Cpox, Faim2, Fxyd4, Ghitm, Gpm6a,
Gria1, Gria2, Gria3, Grik1, Grik2, Grik3, Grik4, Grik5, Grin1, Grin2a, Grin2b, Grin2d, Grin3a, Grin3b, Grina, Grm7, Hcn1, Hcn2, Hcn3, Hcn4, Hrh1, Htr1b, Itpr1, Itpr2, Itpr3,
Kcna1, Kcna10, Kcna2, Kcna3, Kcna4, Kcna5, Kcna6, Kcna7, Kcnab1, Kcnab2, Kcnab3, Kcnb1, Kcnb2, Kcnc1, Kcnc2, Kcnc3, Kcnc4, Kcnd1, Kcnd2, Kcnd3, Kcne1, Kcne2, Kcne3, Kcne4, Kcne5,
Kcnf1, Kcng1, Kcng2, Kcng3, Kcng4, Kcnh1, Kcnh2, Kcnh3, Kcnh4, Kcnh5, Kcnh6, Kcnh7, Kcnh8, Kcnip2, Kcnj1, Kcnj10, Kcnj11, Kcnj12, Kcnj13, Kcnj14, Kcnj15, Kcnj16, Kcnj2, Kcnj3, Kcnj4,
Kcnj5, Kcnj6, Kcnj8, Kcnj9, Kcnk1, Kcnk10, Kcnk12, Kcnk13, Kcnk16, Kcnk18, Kcnk2, Kcnk3, Kcnk4, Kcnk5, Kcnk6, Kcnk7, Kcnk9, Kcnma1, Kcnmb1, Kcnmb2, Kcnmb3, Kcnmb4, Kcnn1, Kcnn2, Kcnn3,
Kcnn4, Kcnq1, Kcnq2, Kcnq3, Kcnq4, Kcnq5, Kcns1, Kcns2, Kcns3, Kcnt1, Kcnt2, Kcnu1, Kcnv1, Kcnv2, Letm1, Lrrc26, Lrrc38, Lrrc52, Lrrc55, Magt1, Mcoln1, Mcoln2, Mcoln3, Mcu, Mfsd2a,
Mfsd4b5, Mmgt1, Mmgt2, Mrs2, Nalcn, Ncs1, Nipa1, Nipa2, Nipal1, Nipal2, Nipal3, Nipal4, Oprm1, Orai1, Orai2, Orai3, P2rx1, P2rx4, P2rx7, Panx1, Panx3, Pkd1, Pkd1l1, Pkd1l2, Pkd1l3,
Pkd2, Pkd2l1, Pkd2l2, Pkdrej, Psen1, Rimbp2, Ryr1, Ryr2, Ryr3, Scn10a, Scn11a, Scn1a, Scn2a, Scn2b, Scn3a, Scn3b, Scn4a, Scn4b, Scn5a, Scn7a, Scn8a, Scn9a, Scnn1a, Scnn1b, Scnn1g,
Sec61a1, Slc10a1, Slc10a2, Slc10a3, Slc10a4, Slc10a5, Slc10a6, Slc11a1, Slc11a2, Slc12a1, Slc12a2, Slc12a3, Slc12a4, Slc12a5, Slc12a6, Slc12a7, Slc12a8, Slc12a9, Slc13a1, Slc13a2, Slc13a3, Slc13a4, Slc13a5, Slc17a1, Slc17a2,
Slc17a3, Slc17a4, Slc17a6, Slc17a7, Slc17a8, Slc18a1, Slc18a2, Slc1a1, Slc1a2, Slc1a3, Slc1a6, Slc1a7, Slc20a1, Slc20a2, Slc22a1, Slc22a3, Slc23a1, Slc23a2, Slc24a1, Slc24a2, Slc24a3, Slc24a4, Slc24a5, Slc25a28, Slc25a37,
Slc28a1, Slc28a2, Slc28a2b, Slc28a3, Slc29a1, Slc30a1, Slc30a10, Slc30a2, Slc30a3, Slc30a4, Slc30a5, Slc30a6, Slc30a7, Slc30a8, Slc30a9, Slc31a1, Slc31a2, Slc34a1, Slc34a2, Slc34a3, Slc38a1, Slc38a2, Slc38a3, Slc38a4, Slc38a5,
Slc38a7, Slc39a1, Slc39a10, Slc39a11, Slc39a12, Slc39a13, Slc39a14, Slc39a2, Slc39a3, Slc39a4, Slc39a5, Slc39a6, Slc39a7, Slc39a8, Slc39a9, Slc40a1, Slc41a1, Slc41a3, Slc46a3, Slc4a10, Slc4a11, Slc4a4, Slc4a5, Slc4a7, Slc4a8,
Slc4a9, Slc5a1, Slc5a10, Slc5a11, Slc5a12, Slc5a2, Slc5a3, Slc5a4a, Slc5a4b, Slc5a5, Slc5a6, Slc5a7, Slc5a8, Slc5a9, Slc6a1, Slc6a11, Slc6a12, Slc6a13, Slc6a14, Slc6a15, Slc6a17, Slc6a18, Slc6a19, Slc6a2, Slc6a20a,
Slc6a20b, Slc6a3, Slc6a4, Slc6a5, Slc6a6, Slc6a7, Slc6a8, Slc6a9, Slc8a1, Slc8a2, Slc8a3, Slc8b1, Slc9a1, Slc9a2, Slc9a3, Slc9a4, Slc9a5, Slc9a6, Slc9a7, Slc9a8, Slc9a9, Slc9b2, Slc9c1, Snap25, Spns1,
Stim1, Stim2, Tfrc, Tmbim1, Tmbim4, Tmbim6, Tmc1, Tmc2, Tmco1, Tmco3, Tmem165, Tmem175, Tmem37, Tmem38a, Tmem38b, Tmem43, Tmem65, Tmem94, Tpcn1, Tpcn2, Trpa1, Trpc1, Trpc2, Trpc3, Trpc4,
Trpc5, Trpc6, Trpc7, Trpm1, Trpm2, Trpm3, Trpm4, Trpm5, Trpm6, Trpm7, Trpm8, Trpv1, Trpv2, Trpv3, Trpv4, Trpv5, Trpv6, Tspoap1, Tusc3, Zdhhc13

Gene set: GOMF_METAL_ION_TRANSMEMBRANE_TRANSPORTER_ACTIVITY
metal ion transmembrane transporter activity
Exact source: GO:0046873
